Cell type: Activated microglial cell, White matter
Species: Mus musculus
Database: CellMarker 2.0
Papers: White matter aging drives microglial diversity. Neuron 2021 (PMID 33606969)
Tissue: White matter
Condition: normal

Marker genes (2):
- Rpl37 (ribosomal protein L37): experiment (PMID 33606969)
- Rpl41 (ribosomal protein L41): experiment (PMID 33606969)
